# negative regulation of cardiac muscle cell proliferation

Organism: Bos taurus
Source: Gene Ontology annotations
Aspect: biological process
Evidence codes: IEA electronic annotation

Any process that stops, prevents, or reduces the frequency, rate or extent of cardiac muscle cell proliferation.

Genes annotated directly (2):
- VGLL4 (vestigial like family member 4): involved in, IEA
- NOG (noggin): involved in, IEA

Identifier: GO:0060044
Synonyms: negative regulation of heart muscle cell proliferation
Parent terms: is a negative regulation of cell population proliferation; is a negative regulation of cardiac muscle tissue growth; is a regulation of cardiac muscle cell proliferation
Regulates: negatively regulates cardiac muscle cell proliferation
